Relations of Homo sapiens GIMAP6 in curated interaction databases, through Pathway Commons

GIMAP6 interacts with APP (BioGRID) [PMID 21832049]; DDIT3 (BioGRID) [PMID 32296183]; GABARAPL2 (BioGRID) [PMID 25416956, 32296183]; MICAL1 (BioGRID) [PMID 33961781]; SOD1 (IntAct) [PMID 32814053]; ZNF76 (BioGRID) [PMID 32296183].